# SGK2 (serum/glucocorticoid regulated kinase 2)

Organism: Homo sapiens
Source: KEA3, PhosD.All library
Content: substrates predicted by PhosD

Predicted substrates (23):
- AURKA (aurora kinase A)
- BRAF (B-Raf proto-oncogene, serine/threonine kinase)
- CAMKK2 (calcium/calmodulin dependent protein kinase kinase 2)
- CDK16 (cyclin dependent kinase 16)
- CSK (C-terminal Src kinase)
- DYRK1A (dual specificity tyrosine phosphorylation regulated kinase 1A)
- DYRK1B (dual specificity tyrosine phosphorylation regulated kinase 1B)
- EEF2K (eukaryotic elongation factor 2 kinase)
- EGFR (epidermal growth factor receptor)
- GRK2 (G protein-coupled receptor kinase 2)
- GSK3A (glycogen synthase kinase 3 alpha)
- GSK3B (glycogen synthase kinase 3 beta)
- LCK (LCK proto-oncogene, Src family tyrosine kinase)
- LIMK1 (LIM domain kinase 1)
- LRRK2 (leucine rich repeat kinase 2)
- MAP3K3 (mitogen-activated protein kinase kinase kinase 3)
- PDPK1 (3-phosphoinositide dependent protein kinase 1)
- PRKACB (protein kinase cAMP-activated catalytic subunit beta)
- PRKACG (protein kinase cAMP-activated catalytic subunit gamma)
- RAF1 (Raf-1 proto-oncogene, serine/threonine kinase)
- SIK1 (salt inducible kinase 1)
- SRC (SRC proto-oncogene, non-receptor tyrosine kinase)
- STK11 (serine/threonine kinase 11)
